MP_DECREASED_MYOCARDIAL_FIBER_NUMBER
Mus musculus, MSigDB 2026.2.Mm, Mammalian Phenotype Ontology

decreased number of the terminally differentiated, non-proliferative, cardiac muscle fibers, the multinucleated muscle cells of the heart

Exact source: MP:0004567

Members (12):
Calr Cap2 Clu Des Gas2l3 Gata5 Hsd17b7 Lmna Scn5a Terc Tgfbr3 Vcl
